Organism: Homo sapiens
Source: Rat Genome Database disease ontology annotations
Evidence codes: EXP inferred from experiment; IAGP association of genotype and phenotype

Genes annotated directly (1):
- PPP2R2B (protein phosphatase 2 regulatory subunit Bbeta): EXP from CTD; IAGP from ClinVar; IAGP from OMIM; 1 more

Disease: spinocerebellar ataxia 12
An autosomal dominant cerebellar ataxia that is characterized by minor ataxia and intention tremor, has material basis in CAG expansion of the PPP2R2B gene.
Identifier: DOID:0050962
Synonyms: PPP2R2B-related condition; PPP2R2B-related disorder; SCA12; spinocerebellar ataxia type 12
Parent terms: is a autosomal dominant cerebellar ataxia
